Organism: Sus scrofa
Source: Gene Ontology annotations
Aspect: biological process
Evidence codes: IEA electronic annotation

Genes annotated directly (2):
- AP3B1 (adaptor related protein complex 3 subunit beta 1): involved in, IEA
- ZBTB7B (zinc finger and BTB domain containing 7B): involved in, IEA

Further genes annotated to more specific terms (9):
ANXA1, KLHL25, RARA, BRD2, EP300, MALT1, IL18, IL23A, NFKBIZ

GO term: positive regulation of CD4-positive, alpha-beta T cell differentiation
Any process that activates or increases the frequency, rate or extent of CD4-positive, alpha-beta T cell differentiation.
Identifier: GO:0043372
Synonyms: positive regulation of CD4-positive T lymphocyte differentiation; positive regulation of CD4-positive T-cell differentiation; positive regulation of CD4-positive T-lymphocyte differentiation; positive regulation of CD4-positive, alpha beta T cell differentiation; positive regulation of CD4-positive, alpha beta T lymphocyte differentiation; positive regulation of CD4-positive, alpha beta T-cell differentiation
Parent terms: is a regulation of CD4-positive, alpha-beta T cell differentiation; is a positive regulation of alpha-beta T cell differentiation; is a positive regulation of CD4-positive, alpha-beta T cell activation
Regulates: positively regulates CD4-positive, alpha-beta T cell differentiation
Child terms with annotated genes: positive regulation of CD4-positive, CD25-positive, alpha-beta regulatory T cell differentiation (1); positive regulation of T-helper cell differentiation (8)
